# mTOR/NF-kB/BCR Signaling Disregulation in Mantle Cell Lymphoma

Organism: Homo sapiens
Source: Enrichr library Elsevier Pathway Collection
Set type: genes taking part in a curated pathway
Resource: http://www.transgene.ru/disease-pathways/

Genes (49):
AKT1, BAX, BCL10, BCL2, BCL2L1, BCL2L11, BID, BIRC5, BTK, CARD11, CASP10, CASP8, CASP9, CD79A, CD79B, CFLAR, EIF4E, EIF4EBP1, FADD, FAF1, ITPR1, LYN, MALT1, MAP3K14, MAP3K7,
MCL1, MIR17HG, MTOR, MYC, NFKBIA, PDCD4, PDPK1, PIK3CA, PLCG2, PRKCB, PTEN, RPS6, RPS6KB1, SYK, TNF, TNFAIP3, TNFRSF13C, TNFRSF1A, TNFSF13B, TP53, TRAF2, TRAF3, TRAF6, XIAP
